# ZNF532 (zinc finger protein 532)

Organism: Homo sapiens
Source: ChEA3 tissue library, muscle
Content: genes co-expressed with the factor in samples of this tissue

Co-expressed genes (299):
ZFPM2, MRTFB, TNRC6C, ARID1B, SETBP1, CREBBP, BACH2, MAP4, PRDM2, KAT6B, GARRE1, ATXN1, CECR2, NEO1, DNMT3A, KDM3B, CLASP1, MLIP, HECTD4, SVIL, MARCHF6, FAM193A, KIAA1217, SOX6, GATAD2B,
KANSL1, EP300, AFF1, RALGAPA2, TUT4, RERE, KALRN, KMT2D, SPDYE16, BICRAL, FOXN3, CH17-472G23.4, GPATCH8, GTF2IRD2B, RREB1, MTUS1, AKAP6, DUSP16, UBN2, POGZ, AC013461.1, KIF13A, ZXDC, OBSCN, NEB,
STAG3, AXIN2, SMARCA2, FHIP1A, DMD, KIF1B, CEP68, TNIK, RFX7, ZNF423, CMYA5, KIAA0232, MED13L, MYO18A, ZNF592, RASGRP3, LRRC37A2, ALPK3, MTMR3, CBFA2T2, PPARGC1B, TTN, FILIP1, QKI, USF3,
VWA8, STOX2, FILIP1L, SPTB, RYR1, PIK3C2B, INSR, LRCH3, LIMCH1, PBX1, CXCR6, KMT2C, SHROOM4, ZNF641, KAT6A, ZFYVE26, LMTK2, ATF7IP, ANK2, LARP4B, TACC2, KIAA1671, ASH1L, ZNF154, ADCY2,
TTBK2, L3MBTL1, PTPRM, DENND2C, CASZ1, HERC2, PDE4DIP, RPRD2, AGO4, FGD5, GARNL3, DAPK2, ARHGEF7, RBM33, MYPN, PER2, STAG3L5P, CARD8, ELF2, XIRP2, HERC2P9, SSH2, DAB2IP, VPS13D, SYNE2,
MAVS, UBAP1L, USP13, USP24, WASH5P, TMCC1, MYO18B, NFIA, PPP1R9A, PHF2, BRD10, PYGO1, PER3, ZC3H6, ZMAT1, ITIH6, PLXDC1, LDLRAD4, DTNA, C10orf71, CLIP1, DNHD1, PHF12, ZBTB44, SATB1,
NRAP, AMER1, ZCCHC2, AMY2B, ST3GAL2, DOCK4, PATJ, RNPC3, NT5C2, MYLIP, NEU3, CLEC16A, PCNT, ANO6, PCM1, ABCC9, MYOM1, MYOM2, FOXJ2, SHE, STYXL2, GAB1, WDR59, HMCN2, PLCL2,
ABCA5, DDI2, RIC3, EPC1, PPM1L, RBM24, CIITA, MECP2, ZBTB16, TNKS2, DPF3, HOMER2, AF121897.4, TBC1D4, NCOA2, PRKAA2, TTC7B, PDE7A, ZNF33A, RNF115, FRY, PLEKHG3, HUWE1, OTUD4, UBR3,
UNC13B, CHD7, TP63, E2F8, ZHX2, RCOR3, TXLNB, PDLIM3, SPATA31G1, KSR1, PM20D2, NR3C2, XPO4, MED14, LIFR, TSPYL6, C1orf21, ECHDC2, DRC8, RALGAPA1, COL4A3, RP11-213G2.3, YPEL2, THRB, SFSWAP,
TATDN2P3, TRDN, CLMN, RMND5A, PPP2R3A, ATP2A2, KLHL31, SLC16A10, EHMT1, TLN2, SLC25A27, MED28, PVRIG, CARINH, HERC1, SNX27, DYRK1A, CPEB4, CASTOR2, CACNA1S, LONRF2, CPEB3, ESR1, ASB18, ACVR2B,
LDB3, USP6, MLYCD, ANKRD39, TRPV1, SPPL2A, MAF, AC024560.3, HIVEP2, ZNF91, AP000347.2, NCOR1, RILPL1, USP54, EGF, BCO2, RALGPS1, NHLRC2, CLK4, FANCC, MPV17L, RAB21, GREB1L, ANO5, CELF1,
RP11-766F14.2, SPEG, ZNF496, FOXK1, KLHL33, SAMD4A, ATP1A2, NR2C2, SLC25A45, RP11-568K15.1, MTMR10, TMEM131L, EEF2K, ITGAD, B3GALNT2, PROX1, LRIG2, N4BP2L2, DIP2A, LARGE1, TRAPPC9, ATOSA, DIPK2B, ZZEF1
